positive regulation of mitotic cell cycle
Homo sapiens, Harmonizome dataset GO Biological Process Annotations 2025

Any process that activates or increases the rate or extent of progression through the mitotic cell cycle. (Gene Ontology, GO_0045931)

Link: http://amigo.geneontology.org/amigo/term/GO:0045931
Set type: biological process
Association: gene-biological process associations from curated gene annotations
Measurement: association by literature curation

Genes (29):
- APP (amyloid beta precursor protein)
- ASNS (asparagine synthetase (glutamine-hydrolyzing))
- AURKA (aurora kinase A)
- BIRC5 (baculoviral IAP repeat containing 5)
- CCDC57 (coiled-coil domain containing 57)
- CCNB1 (cyclin B1)
- CDC25B (cell division cycle 25B)
- CUL3 (cullin 3)
- DUSP3 (dual specificity phosphatase 3)
- EIF4E (eukaryotic translation initiation factor 4E)
- EIF4EBP1 (eukaryotic translation initiation factor 4E binding protein 1)
- FOXA1 (forkhead box A1)
- HSF1 (heat shock transcription factor 1)
- KLHL18 (kelch like family member 18)
- LGMN (legumain)
- LOC102724023 (glutamine amidotransferase class 1 domain containing 3B)
- MDM2 (MDM2 proto-oncogene)
- MEIS2 (Meis homeobox 2)
- NKX3-1 (NK3 homeobox 1)
- PKN2 (protein kinase N2)
- PPP1R10 (protein phosphatase 1 regulatory subunit 10)
- PRKCA (protein kinase C alpha)
- RPS6KB1 (ribosomal protein S6 kinase B1)
- SMOC2 (SPARC related modular calcium binding 2)
- SPHK1 (sphingosine kinase 1)
- TAL1 (TAL bHLH transcription factor 1, erythroid differentiation factor)
- TTL (tubulin tyrosine ligase)
- USP2 (ubiquitin specific peptidase 2)
- USP22 (ubiquitin specific peptidase 22)
